mmu04810 Regulation of actin cytoskeleton
Mus musculus, miEAA, miRWalk Pathways mature

microRNAs (43):
mmu-miR-148a-3p, mmu-miR-15a-5p, mmu-miR-17-5p, mmu-miR-219a-5p, mmu-miR-155-5p, mmu-miR-9-5p, mmu-miR-26a-5p, mmu-miR-301b-3p, mmu-miR-133a-5p, mmu-let-7b-5p, mmu-miR-30e-5p, mmu-miR-149-5p, mmu-miR-133a-3p, mmu-miR-181a-5p, mmu-miR-19b-3p, mmu-miR-30a-5p, mmu-mir-29a, mmu-miR-883a-5p, mmu-miR-124-3p, mmu-miR-223-3p, mmu-miR-758-3p, mmu-miR-126a-3p, mmu-miR-136-5p, mmu-miR-34b-5p, mmu-miR-7b-5p,
mmu-miR-190a-5p, mmu-miR-1a-3p, mmu-miR-425-5p, mmu-miR-24-3p, mmu-miR-511-3p, mmu-miR-31-5p, mmu-miR-29a-3p, mmu-miR-340-5p, mmu-mir-137, mmu-miR-541-5p, mmu-miR-150-5p, mmu-miR-134-5p, mmu-miR-324-3p, mmu-miR-34a-5p, mmu-miR-362-5p, mmu-miR-22-3p, mmu-miR-29b-3p, mmu-miR-297a-5p
